# embryonic/larval dorsal tracheal branch 2

Organism: Drosophila melanogaster
Source: Alliance of Genome Resources curated wild-type expression

Any embryonic/larval dorsal tracheal branch (FBbt:00000265) that is part of some tracheal metamere 2 (FBbt:00005027).

Genes expressed here (2):
- sty (sprouty): (embryonic stage 14, in situ reporter) PMID:8625828
- bnl (branchless): (third instar larval stage, in situ reporter) PMID:28502613

Identifier: FBbt:00000267
Synonyms: DB2
Parent terms: is a embryonic/larval dorsal tracheal branch; part of tracheal metamere 2
